Organism: Homo sapiens
Source: miEAA, GO Annotations indirect mature

microRNAs (2):
- hsa-miR-28-5p
- hsa-let-7b-5p

microRNA set: centromere complex assembly (GO:0034508)
